# Increased Serotonin Level MP:0010069

Organism: Mus musculus
Source: Enrichr library MGI Mammalian Phenotype Level 4 2024
Set type: genes associated with a phenotype
Resource: http://www.informatics.jax.org/

Genes (23):
- Adgrl3 (adhesion G protein-coupled receptor L3)
- Apba2 (amyloid beta precursor protein binding family A member 2)
- Arhgef10 (Rho guanine nucleotide exchange factor 10)
- Cdk5r1 (cyclin dependent kinase 5, regulatory subunit 1)
- Cmya5 (cardiomyopathy associated 5)
- En2 (engrailed 2)
- Foxp2 (forkhead box P2)
- Fyn (Fyn proto-oncogene, Src family tyrosine kinase)
- Gpr88 (G-protein coupled receptor 88)
- Gstm1 (glutathione S-transferase, mu 1)
- Lrp5 (low density lipoprotein receptor-related protein 5)
- Maged1 (MAGE family member D1)
- Maoa (monoamine oxidase A)
- Slc17a3 (solute carrier family 17 (sodium phosphate), member 3)
- Slc6a3 (solute carrier family 6 (neurotransmitter transporter, dopamine), member 3)
- Slc6a4 (solute carrier family 6 (neurotransmitter transporter, serotonin), member 4)
- Slc6a8 (solute carrier family 6 (neurotransmitter transporter, creatine), member 8)
- Stx1a (syntaxin 1A (brain))
- Taar1 (trace amine-associated receptor 1)
- Tdo2 (tryptophan 2,3-dioxygenase)
- Th (tyrosine hydroxylase)
- Tnf (tumor necrosis factor)
- Ube3a (ubiquitin protein ligase E3A)
